citrate secondary active transmembrane transporter activity
Mus musculus, Gene Ontology annotations

Enables the transfer of citrate from one side of a membrane to the other, up its concentration gradient. The transporter binds the solute and undergoes a series of conformational changes. Transport works equally well in either direction and is driven by a chemiosmotic source of energy. Secondary active transporters include symporters and antiporters.

Identifier: GO:0071913
Synonyms: citrate carrier activity
Parent terms: is a tricarboxylate secondary active transmembrane transporter activity; is a citrate transmembrane transporter activity
Child terms with annotated genes: citrate:succinate antiporter activity (1)
Aspect: molecular function
Evidence codes: IBA biological aspect of ancestor; IEA electronic annotation; ISO sequence orthology; ISS sequence or structural similarity

Genes annotated directly (1):
- Slc25a1 (solute carrier family 25 (mitochondrial carrier, citrate transporter), member 1): enables, ISS; IBA; ISO; IEA
